Structure: presutural bristle
Species: Drosophila melanogaster
Database: Alliance of Genome Resources curated wild-type expression
Description: A macrochaeta of the prescutum, located medial to the notopleural bristles.
Identifier: FBbt:00004299
Synonyms: presutural seta; PS
Parent terms: is a macrochaeta; is a adult thoracic mechanosensory chaeta; is a bristle of mesothoracic tergum; part of prescutum

Genes expressed here (1):
- mirr (mirror): (third instar larval stage, in situ reporter) PMID:9477320; (third instar larval stage, northern) PMID:9477320
